Organism: Homo sapiens
Source: Harmonizome dataset WikiPathways Pathways 2024
Set type: pathway
Association: protein-pathway associations from curated pathways
Measurement: association by literature curation

Genes (101):
APC, AXIN1, AXIN2, CCND1, CCND2, CCND3, CD44, CREBBP, CSNK1E, CTBP1, CTBP2, CTNNB1, CTNND1, DVL1, DVL2, DVL3, EP300, ESRRB, FBXW2, FOSL1, FOXD3, FRAT1, FZD1, FZD10, FZD2,
FZD3, FZD4, FZD5, FZD6, FZD7, FZD8, FZD9, GSK3B, JUN, LDLR, LEF1, LRP5, LRP6, LRRK2, MAP2K4, MAP3K7, MAPK10, MAPK9, MMP7, MYC, NANOG, NFYA, NKD1, NKD2, NLK,
PAFAH1B1, PLAU, POU5F1, PPARD, PPM1J, PPP2CA, PPP2CB, PPP2R1A, PPP2R1B, PPP2R2A, PPP2R2B, PPP2R2C, PPP2R3A, PPP2R3B, PPP2R5C, PPP2R5E, PRKCA, PRKCB, PRKCD, PRKCE, PRKCG, PRKCH, PRKCI, PRKCQ, PRKCZ,
PRKD1, PTPA, RACGAP1, RHOA, SOX2, TCF7, TCF7L1, TCF7L2, TP53, WNT1, WNT10A, WNT10B, WNT11, WNT16, WNT2, WNT2B, WNT3, WNT3A, WNT4, WNT5A, WNT5B, WNT6, WNT7A, WNT7B, WNT9B,
ZBTB33

Set: Wnt signaling and pluripotency
Link: https://www.wikipathways.org/pathways/WP399.html
